CHROMOCARB
Homo sapiens, Probes & Drugs

Targets (6):
- PTGS1 (prostaglandin-endoperoxide synthase 1): biochemical pActivity 4.62
- CSNK2B (casein kinase 2 beta): biochemical pActivity 5.22
- CSNK2A1 (casein kinase 2 alpha 1): biochemical pActivity 5.22
- CSNK2A2 (casein kinase 2 alpha 2): biochemical pActivity 5.22
- KDM4E (lysine demethylase 4E): biochemical pActivity 4.4
- CSNK2A3 (casein kinase 2 alpha 3): biochemical pActivity 5.22
